Organism: Homo sapiens
Source: Enrichr library Rummagene kinases
Set type: gene sets mined from supplementary tables of open-access papers
Resource: https://rummagene.com/

Genes (21):
ATP2A1 CAPN3 CHRND COL6A3 DES DPM3 ETFDH GFPT1 ISCU KCNJ12 KCNJ18 LARGE1 MSTN MYH8 PFKM POMGNT1 RAPSN SGCG TIA1 TNNT3 VMA21

Set: PMC8591224-Table 1.DOCX-0-ADCK3 COQ8A
Study: PMC8591224
